# Apoptosis Modulation and Signaling

Organism: Homo sapiens
Source: miEAA, miRPathDB WikiPathways mature

microRNAs (66):
hsa-miR-106a-5p, hsa-miR-106b-5p, hsa-miR-1225-3p, hsa-miR-1233-5p, hsa-miR-125a-5p, hsa-miR-125b-1-3p, hsa-miR-125b-5p, hsa-miR-126-3p, hsa-miR-1272, hsa-miR-133b, hsa-miR-135a-5p, hsa-miR-139-5p, hsa-miR-146a-5p, hsa-miR-146b-5p, hsa-miR-148a-3p, hsa-miR-148b-5p, hsa-miR-150-3p, hsa-miR-155-5p, hsa-miR-15a-3p, hsa-miR-17-5p, hsa-miR-181a-5p, hsa-miR-184, hsa-miR-193a-3p, hsa-miR-196b-5p, hsa-miR-197-5p,
hsa-miR-19a-3p, hsa-miR-200b-3p, hsa-miR-200c-3p, hsa-miR-208b-3p, hsa-miR-21-5p, hsa-miR-214-3p, hsa-miR-221-3p, hsa-miR-222-3p, hsa-miR-26b-5p, hsa-miR-2861, hsa-miR-29a-3p, hsa-miR-29b-3p, hsa-miR-29c-3p, hsa-miR-3132, hsa-miR-3201, hsa-miR-339-3p, hsa-miR-33b-5p, hsa-miR-34a-5p, hsa-miR-3651, hsa-miR-376c-3p, hsa-miR-3940-3p, hsa-miR-3943, hsa-miR-4288, hsa-miR-429, hsa-miR-451a,
hsa-miR-4791, hsa-miR-492, hsa-miR-494-3p, hsa-miR-5000-5p, hsa-miR-504-5p, hsa-miR-632, hsa-miR-655-3p, hsa-miR-6735-3p, hsa-miR-6755-5p, hsa-miR-6793-5p, hsa-miR-708-5p, hsa-miR-7152-3p, hsa-miR-888-5p, hsa-miR-892b, hsa-miR-92a-1-5p, hsa-miR-92a-2-5p
